Organism: Canis lupus familiaris
Source: Gene Ontology annotations
Aspect: molecular function
Evidence codes: IBA biological aspect of ancestor; IEA electronic annotation

Genes annotated directly (1):
- AGMAT (agmatinase (putative)): enables, IEA; IBA

GO term: guanidinobutyrase activity
Catalysis of the reaction: 4-guanidinobutanoate + H2O = 4-aminobutanoate + urea.
Identifier: GO:0047971
Parent terms: is a hydrolase activity, acting on carbon-nitrogen (but not peptide) bonds, in linear amidines
